IFITM5 (Homo sapiens): relations recorded in curated interaction databases

IFITM5 interacts with APOB (BioGRID) [PMID 33961781]; ATXN3 (BioGRID) [PMID 33961781]; IKBIP (BioGRID) [PMID 33961781]; PKD2 (BioGRID) [PMID 33961781]; TMEM31 (BioGRID) [PMID 32296183]; XPO7 (BioGRID) [PMID 33961781].